# regulation of viral life cycle

Organism: Mus musculus
Source: miEAA, miRPathDB GO Biological process mature

microRNAs (1):
mmu-miR-133b-3p
